# Aeromonas Hydrophila Infection

Organism: Homo sapiens
Source: Harmonizome dataset DisGeNET Gene-Disease Associations
Set type: disease
Association: gene-disease associations curated from genetic association studies
Measurement: genetic association by data aggregation from genome-wide association and other genetic association studies

Genes (16):
- PPIP5K1 (diphosphoinositol pentakisphosphate kinase 1)
- TOLLIP (toll interacting protein)
- RNASE2 (ribonuclease A family member 2)
- IFIH1 (interferon induced with helicase C domain 1)
- IL17A (interleukin 17A)
- HSD11B2 (hydroxysteroid 11-beta dehydrogenase 2)
- MAVS (mitochondrial antiviral signaling protein)
- DHX58 (DExH-box helicase 58)
- SLC6A2 (solute carrier family 6 member 2)
- PLAAT4 (phospholipase A and acyltransferase 4)
- RNASE3 (ribonuclease A family member 3)
- RNASE1 (ribonuclease A family member 1, pancreatic)
- STING1 (stimulator of interferon response cGAMP interactor 1)
- ISYNA1 (inositol-3-phosphate synthase 1)
- CFI (complement factor I)
- MBL2 (mannose binding lectin 2)

Link: https://www.disgenet.org/browser/0/1/0/C1112472
